bulbous nose
Homo sapiens, Harmonizome dataset HPO Gene-Disease Associations

Increased volume and globular shape of the anteroinferior aspect of the nose. (Human Phenotype Ontology, HP_0000414)

Link: http://compbio.charite.de/hpoweb/showterm?id=HP:0000414
Set type: phenotype
Association: gene-phenotype associations by mapping disease genes to disease phenotypes
Measurement: association by data aggregation

Genes (31):
- COL11A2 (collagen type XI alpha 2 chain)
- CAMTA1 (calmodulin binding transcription activator 1)
- CPT2 (carnitine palmitoyltransferase 2)
- SRD5A3 (steroid 5 alpha-reductase 3)
- TBC1D24 (TBC1 domain family member 24)
- SMARCAL1 (SNF2 related chromatin remodeling annealing helicase 1)
- AP4E1 (adaptor related protein complex 4 subunit epsilon 1)
- FBN1 (fibrillin 1)
- ECEL1 (endothelin converting enzyme like 1)
- ECE1 (endothelin converting enzyme 1)
- SLX4 (SLX4 structure-specific endonuclease subunit)
- ALG3 (ALG3 alpha-1,3- mannosyltransferase)
- KCNJ2 (potassium inwardly rectifying channel subfamily J member 2)
- TWIST2 (twist family bHLH transcription factor 2)
- SNIP1 (Smad nuclear interacting protein 1)
- PQBP1 (polyglutamine binding protein 1)
- AP4S1 (adaptor related protein complex 4 subunit sigma 1)
- TBX1 (T-box transcription factor 1)
- EFEMP2 (EGF-like fibulin extracellular matrix protein 2)
- MBD5 (methyl-CpG binding domain protein 5)
- KANSL1 (KAT8 regulatory NSL complex subunit 1)
- MMP2 (matrix metallopeptidase 2)
- FREM1 (FRAS1 related extracellular matrix 1)
- ARID1B (AT-rich interaction domain 1B)
- DOCK6 (dedicator of cytokinesis 6)
- COL2A1 (collagen type II alpha 1 chain)
- BRAF (B-Raf proto-oncogene, serine/threonine kinase)
- SATB2 (SATB homeobox 2)
- KIFBP (kinesin family binding protein)
- MED12 (mediator complex subunit 12)
- SHANK3 (SH3 and multiple ankyrin repeat domains 3)
